# transitional cell carcinoma

Organism: Drosophila melanogaster
Source: Alliance of Genome Resources disease annotations
Evidence codes: IEA electronic annotation

A carcinoma that derives from transitional epithelial cells.

Associated genes (53):
- 14-3-3zeta (14-3-3zeta): implicated via orthology, IEA based on SFN (Hsa)
- alpha-Cat (alpha Catenin): marker via orthology, IEA based on CTNNA1 (Hsa)
- Apc (APC-like): implicated via orthology, IEA based on APC (Hsa)
- Apc2 (Adenomatous polyposis coli 2): implicated via orthology, IEA based on APC (Hsa)
- arm (armadillo): marker via orthology, IEA based on CTNNB1 (Hsa)
- Bsg (Basigin): marker via orthology, IEA based on BSG (Hsa)
- btl (breathless): implicated via orthology, IEA based on FGFR3 (Hsa) | marker via orthology, IEA based on FGFR2 (Hsa)
- CAH7 (Carbonic anhydrase 7): marker via orthology, IEA based on CA9 (Hsa)
- CAH9 (Carbonic anhydrase 9): marker via orthology, IEA based on CA9 (Hsa)
- Cdk1 (Cyclin-dependent kinase 1): marker via orthology, IEA based on CDK1 (Hsa)
- Cdk4 (Cyclin-dependent kinase 4): marker via orthology, IEA based on CDK4 (Hsa)
- CG31704 (uncharacterized protein): marker via orthology, IEA based on SPINK1 (Hsa)
- CG33177 (uncharacterized protein): marker via orthology, IEA based on PTGES (Hsa), Ptges (Rno)
- CG33178 (uncharacterized protein): marker via orthology, IEA based on PTGES (Hsa), Ptges (Rno)
- CG41520 (uncharacterized protein): marker via orthology, IEA based on ANGPT1 (Hsa), ANGPT2 (Hsa)
- CG7560 (uncharacterized protein): implicated via orthology, IEA based on MTHFR (Hsa)
- CtsB (Cathepsin B): marker via orthology, IEA based on CTSB (Hsa)
- CycD (Cyclin D): marker via orthology, IEA based on CCND1 (Hsa), Ccnd1 (Rno) | implicated via orthology, IEA based on CCND2 (Hsa), Ccnd2 (Rno)
- D (Dichaete): marker via orthology, IEA based on SOX2 (Hsa)
- dap (dacapo): marker via orthology, IEA based on CDKN1B (Hsa)
- Daxx (Daxx-like protein): marker via orthology, IEA based on DAXX (Hsa)
- Dcp-1 (Death caspase-1): marker via orthology, IEA based on CASP3 (Hsa)
- Decay (Death executioner caspase related to Apopain/Yama): marker via orthology, IEA based on CASP3 (Hsa)
- Det (Deterin): marker via orthology, IEA based on BIRC5 (Hsa)
- Dif (Dorsal-related immunity factor): marker via orthology, IEA based on REL (Hsa), RELB (Hsa)
- dl (dorsal): marker via orthology, IEA based on REL (Hsa), RELB (Hsa)
- Drice (Death related ICE-like caspase): marker via orthology, IEA based on CASP3 (Hsa)
- Egfr (Epidermal growth factor receptor): marker via orthology, IEA based on EGFR (Hsa), ERBB2 (Hsa), ERBB3 (Hsa), ERBB4 (Hsa); IEA based on ERBB2 (Hsa)
- fs(1)h (female sterile (1) homeotic): marker via orthology, IEA based on BRD4 (Hsa)
- GstT1 (Glutathione S transferase T1): marker via orthology, IEA based on GSTT1 (Hsa)
- GstT2 (Glutathione S transferase T2): marker via orthology, IEA based on GSTT1 (Hsa)
- GstT3 (Glutathione S transferase T3): marker via orthology, IEA based on GSTT1 (Hsa)
- GstT4 (Glutathione S transferase T4): marker via orthology, IEA based on GSTT1 (Hsa)
- htl (heartless): marker via orthology, IEA based on FGFR2 (Hsa) | implicated via orthology, IEA based on FGFR3 (Hsa)
- Med (Medea): marker via orthology, IEA based on SMAD4 (Hsa)
- Mgstl (Microsomal glutathione S-transferase-like): marker via orthology, IEA based on PTGES (Hsa), Ptges (Rno)
- Mmp1 (Matrix metalloproteinase 1): marker via orthology, IEA based on MMP15 (Hsa)
- Mmp2 (Matrix metalloproteinase 2): marker via orthology, IEA based on MMP14 (Hsa), MMP15 (Hsa)
- Ogg1 (8-oxoguanine DNA glycosylase): implicated via orthology, IEA based on OGG1 (Hsa)
- p53 (p53): marker via orthology, IEA based on TP53 (Hsa); IEA based on TP73 (Hsa) | implicated via orthology, IEA based on TP63 (Hsa)
- Pak (p21-activated kinase): marker via orthology, IEA based on PAK1 (Hsa)
- Pc (Polycomb): marker via orthology, IEA based on CBX7 (Hsa)
- Phb1 (Prohibitin 1): marker via orthology, IEA based on PHB1 (Hsa)
- Pvr (PDGF- and VEGF-receptor related): marker via orthology, IEA based on KDR (Hsa)
- rad50 (rad50): implicated via orthology, IEA based on RAD50 (Hsa)
- Ranbp21 (Ranbp21): marker via orthology, IEA based on XPO5 (Hsa)
- Ras85D (Ras oncogene at 85D): marker via orthology, IEA based on KRAS (Hsa), NRAS (Hsa) | implicated via orthology, IEA based on HRAS (Hsa)
- Skp2 (S-phase kinase-associated protein 2): marker via orthology, IEA based on SKP2 (Hsa)
- spel1 (spellchecker1): implicated via orthology, IEA based on MSH2 (Hsa)
- Timp (Tissue inhibitor of metalloproteases): marker via orthology, IEA based on TIMP1 (Hsa), TIMP2 (Hsa)
- Tsp66E (Tetraspanin 66E): marker via orthology, IEA based on CD82 (Hsa)
- Tsp96F (Tetraspanin 96F): marker via orthology, IEA based on CD9 (Hsa)
- XRCC1 (XRCC1): implicated via orthology, IEA based on XRCC1 (Hsa)

Further genes annotated to more specific terms (4):
Arp53D, CAH1, Sf3b1, Utx

Identifier: DOID:2671
Synonyms: TCC; transitional carcinoma; transitional cell carcinomas; transitional cell tumor; urothelial carcinoma; urothelial cell carcinoma
Parent terms: is a carcinoma; is a Urologic Neoplasms
Child terms with annotated genes: bladder urothelial carcinoma (6)
